TCF12 (transcription factor 12)
Homo sapiens, ChEA3 tissue library, pancreas

Content: genes co-expressed with the factor in samples of this tissue

Co-expressed genes (300):
UBTD2, PLEKHA8, SCYL2, ZMYM4, ZNF260, AGPS, EIF4EBP2, MEX3C, RIC1, TRIM24, ENAH, EXOC6B, SMARCAD1, AGO1, PBRM1, ADGRL2, TOP2B, HYCC1, PTPN21, CCNJ, RAP2A, BMP2K, APAF1, ARID2, GRIP1,
KIAA0753, MAP2K4, YWHAZ, IDE, NFYA, SMARCC1, SH3D19, MED13, NRAS, SPRED1, CAPRIN1, ADGRA3, CDK17, MED13L, PRKD3, KDM5B, PPP2R3A, ACTR3, ZBTB39, ZNF286A, SEC24A, UBXN2B, PDS5A, SPTBN1, CILK1,
RAPGEF2, KDM3B, PRKD1, WDR48, STK26, QKI, UBFD1, CTTNBP2NL, PSME4, MSANTD3-TMEFF1, ENTPD7, SOS1, ZBTB34, GXYLT1, LDHB, AMOT, LAMC1, AGL, AMMECR1L, GTF2IP4, SEPTIN2, KDM6A, KLHL5, RNF38, TDRD7,
YTHDF3, KPNA3, UGP2, FNBP1L, CNN3, OSBPL9, LIN28B, PLS3, PTPRG, WWC2, AGFG1, CASK, CLASP1, ATP11C, ARHGAP42, ZNF184, SP3, NONO, NFXL1, ZSCAN23, FLRT3, JADE3, FLRT2, NUP153, IGF2BP1,
DIPK2A, ZSWIM6, TET1, AP3M1, NUP50, CNOT11, PABPC4L, COL4A6, UBP1, TEAD2, DSC2, TBL1XR1, PUM2, KRAS, LRP6, MAP3K1, TMEM131L, OXSR1, TMTC3, RPS6KC1, GTF2A1, STAM, TP53BP2, CBX5, ZDHHC20,
ATP11B, EPHA6, NOTCH2, TMTC4, MRTFB, RDX, ZNF146, OCLN, FAM120B, RAPGEF6, HMG20A, WAPL, GUCY1A2, WWP1, SEPTIN11, IREB2, MTMR2, CCDC117, PIK3C2A, ZBED4, AMER1, STK38L, ZC4H2, QSER1, ASB7,
CALU, SMC3, CLIC4, TESK2, PAPSS1, IVNS1ABP, ZNF281, ZKSCAN2, MAP3K7, HNRNPA1, ADAMTS9, RHOU, XRCC5, NLGN4X, CAVIN4, IQGAP1, DPY19L3, RAB6A, TRIM71, TMEM184C, CAP1, FAM117B, NHSL1, LARP4, CBX1,
PIK3CA, KLF3, CRKL, CEMIP2, CTNNB1, SIN3A, LAPTM4B, OBI1, ALS2, TRAPPC11, WDFY1, PXDN, ARL5B, CNOT6, CBX2, CACHD1, KPNA1, C5, SMARCA5, FRAS1, TGIF2, MGAT5, FZD5, USP24, PRICKLE1,
COP1, PANK3, GAB1, RALGPS2, PICALM, STAG1, UBE4B, KDM4A, SH3PXD2B, AFF2, ARFGEF1, SENP1, CHD8, PUM1, DNAJC13, PRTG, CDH6, WNK1, IGSF3, STRN, PPP4R1, REST, FBXO38, SERTAD2, RPS6KB1,
N4BP2, ZNF792, PIK3R1, HNRNPU, TMEM123, ADD3, RNF169, ADAM17, HNRNPLL, RNF111, LYPD6, MAPK1, MSH6, CHSY1, NXPH2, CAMSAP1, ZFYVE16, AMOTL1, SEC24B, CDH2, RALGAPB, STAU2, CREB1, CNOT1, PARG,
LGR4, MMP16, UTRN, NXT2, SKIL, CD2AP, MEX3A, PCDHB2, UBE2R2, VEZT, MOB1A, PHF6, H2BC10, PPP2R5E, PIGCP1, ZNF613, PCDHA11, EXOC5, ELAPOR2, FAM107B, ANP32A, CGNL1, COL4A5, ACTR2, KDM1A,
PSEN1, PTP4A1, ADAM10, ROBO1, LONRF1, MSL2, LTBP1, B4GALT6, KIAA1191, CSNK1G1, CORO1C, TEAD1, GASK1B, GSPT1, SPAST, ANKRD40, PTBP3, L3MBTL3, TAOK1, E2F3, HEATR6, RAB23, GABPA, LANCL1, RPAP3
